GO term: muscle cell fate determination
Species: Mus musculus
Database: Gene Ontology annotations
Description: The cell fate determination process in which a cell becomes capable of differentiating autonomously into a muscle cell regardless of its environment; upon determination, the cell fate cannot be reversed.
Identifier: GO:0007521
Parent terms: is a cell fate determination; part of muscle cell fate commitment
Aspect: biological process
Evidence codes: IMP mutant phenotype

Genes annotated directly (2):
- Tbx2 (T-box 2): acts upstream of or within, IMP (occurs in atrioventricular canal) PMID:15459098
- Mef2c (myocyte enhancer factor 2C): acts upstream of or within, IMP (occurs in skeletal muscle tissue; results in determination of slow muscle cell) PMID:17786239
